Organism: Homo sapiens
Source: Enrichr library GlyGen Glycosylated Proteins 2022
Set type: proteins carrying a glycan
Resource: https://www.glygen.org/

Genes (59):
APMAP, ASPH, ATRN, AZGP1, BACE1, CALR, CALU, CD4, CD63, CDH5, CELA3B, CERS6, CLPTM1L, CLU, COLGALT1, CRELD2, CSN1S1, CTSC, EPO, FKBP10, FN1, GLMP, HLA-DPB1, HSP90B1, HYOU1,
IFNGR1, JCHAIN, KLK3, LAMA4, LAMP1, LRPAP1, LTBP1, LTF, MIA3, MMP9, MMRN1, MPO, MXRA5, ORM1, PIGR, PLOD3, POSTN, PRKCSH, PSAP, PTGDS, RCN1, RCN3, RHO, RPN2, SCGB2A2,
SERPINH1, SLC26A7, SSR1, SSR2, TF, TG, TIMP1, TMEM106B, UGT8

Gene set: G94854LT
